Set: Erythroid_cell (part 2 of 2)
Species: Homo sapiens
Database: Enrichr library Jensen TISSUES
Set type: genes or proteins expressed in a tissue or cell type
Resource: http://tissues.jensenlab.org/

Genes, continued:
MYO18B, TMED2, TRMT1L, MAPK6, TAF6, TPP1, CDC123, PJA2, MMP25, KEL, IVNS1ABP, PSMD4, TATDN1, MRPL52, NDUFA1, EVPL, ZNF641, EIF4A2, MRPL50, SFXN3, SETD2, NIPSNAP1, SLC35E2A, UBL7, RNF138,
MTREX, SETD3, COLGALT1, HEMGN, CIRBP, MLF2, TYROBP, TEX2, ZNF692, CHST2, HRAS, SIVA1, BCL2L13, COPE, HSP90AA1, HNRNPC, ABHD17A, F8A1, SSB, ATP5PO, COL28A1, NFE2L1, DNAJC8, KRR1, SLC7A5,
SEC61G, TOMM7, ADIPOR1, MRPL28, C5orf24, CHID1, MCUB, DYNLT2, M6PR, COPB1, SARAF, GOLGA3, SYNPO, HSF4, TIRAP, FAM229B, SNRPF, ZDHHC19, SMAD1, ARPP19, TFDP1, SMN1, USP6NL, DNAJC15, CHMP7,
HCLS1, RPL15, TMEM165, ZC3H11A, TACC3, CLIC1, CHEK1, POLR2J, CDK10, TBC1D22B, SMPD4, ITIH5, ECE1, TMEM196, VIM, GOLM2, RAB3IL1, SLC71A2, CSNK1D, AS3MT, RAD54L, SND1, KIF23, SRSF4, BOC,
PER3, SYNCRIP, VDAC3, SEC61A1, TXNDC11, PDCL2, SDR39U1, SCRT2, SUPV3L1, TAB2, RCC1, PPP2CA, LIPM, ZNF75D, PGAP6, ROMO1, RNF4, KIF13A, PIK3C2A, PSAP, MTCH1, CSNK1A1, ZDHHC5, GSK3A, ASAP1,
DCLK3, CARMIL3, PDHA1, AIMP1, ACSL5, PCNA, SURF1, PRPF40A, TMEM59, WDR13, GOLGA5, MAP3K12, PRKCSH, CLASRP, SPIN2B, CEP19, NT5C1B, CYP2A13, MEAF6, NUDT3, MTARC2, BRD2, XPC, AGT, BTBD16,
USP24, RSAD2, SRPRA, SAMM50, TXN2, PRMT5, RAD9A, APEX1, TMEM128, EFTUD2, RSPH1, BIRC5, PRKACA, YS003, PPP1R3B, SAA1, GNPDA1, EIF2S2, SFT2D1, CARMIL2, PGBD2, ALDH9A1, CCNI, HCFC1R1, VAMP4,
RCSD1, AREL1, RMND5A, TAF2, SLIT1, RNF10, C15orf61, FTH1, ZYX, C1orf174, GBP4, RNF38, PTOV1, H2BW2, CADM3, AMN, XPNPEP3, PSMD14, FAM53C, RRS1, YBX1, ABCA13, ACAT1, PCSK9, AZIN1,
YTHDF1, COQ10B, HEXB, PWP1, TCF20, PSME1, NPHP3, PCLAF, SUPT16H, SHLD2, NOTCH4, TCERG1, PNISR, MOSPD1, RBBP6, TRIP13, RPL24, FXR2, IFT25, BBLN, RPL35, STAM, NFYC, RBBP8, ATP1A1-AS1,
STOM, ATG14, CMTR1, ADCY5, PIP4K2B, SFSWAP, CYB5B, ARL4D, SHOC2, PRRT3, ABHD1, COG4, PHACTR1, E2F2, PRMT1, ZNF462, TCOF1, SLC25A37, MOB1A, BAP1, DDX42, ANKRD13C, SF3B3, FCF1, IRX3,
APMAP, ARPC3, CHORDC1, DOK1, LGALS3, ZBTB44, ABI3BP, MTF2, RPS24, USB1, FERMT3, TSPAN5, WBP11, RPS17, ZNF326, UCMA, SNRNP48, SMARCE1, C12orf76, RUSC1, FARSA, KMT5C, MRPL37, REEP3, TSPAN14,
AAMP, LSM1, C9orf40, XRCC1, LCMT1, RPS26, TESC, PSMD13, PGRMC1, SSRP1, ERG28, SREBF2, SCAP, CLEC18C, PGAM4, MTHFD2, GCH1, RPL17-C18orf32, GART, PRIM1, EIF4E, EIF1AX, RSPH10B, CASK, DOCK11,
SEMA3G, U2AF1, HECTD1, CCDC117, TNK2, CRBN, RHNO1, MYH9, EWSR1, DUT, BCLAF1, HAMP, TOPBP1, TP53BP2, FUT7, ZCCHC9, AC115618, NAA20, CSTF2, IPO5, BRWD3, VTI1B, ZBED5, PSMG3, STARD7,
TMPRSS15, PLK4, CPT1B, PRCC, PSTK, SYCN, PSMC1, JMJD6, TSPO, ST13, RNF103, BLTP2, OXSR1, FAM13A, ABHD14B, MLH1, HMBS, RDH11, C1orf87, CDKN1A, KCNN4, PRELID3B, DAP3, SUGT1, DNAJA1,
ARRDC1, CENPE, HTT, SELENOK, KIAA1191, SLC18B1, FOXJ1, MYH10, ATP8A2, H1-10, SH3GLB1, DGKE, SLC1A5, PJVK, ENO1, ZMYND11, ERP29, ECSIT, PDCL3, MON1A, SREK1, UNG, H2BC26, TUFM, ECT2,
EEIG1, CNOT8, SNRNP27, ATXN10, ZBTB18, CRTAC1, KAT2A, TSPO2, DDX47, ANKRD24, CCT8, GTF2A2, CENPF, UGCG, CREB3L2, GDPD5, GRTP1, NMB, PDZD9, RBM26, HPF1, CCRL2, CDC34, CTTN, N4BP2L2,
KDM3B, CENPM, CALU, UNC80, GTF3C4, FTSJ1, POLR3H, FADS2, SGK1, NELFE, CA3, CDCA5, WSB1, MAP2K2, BROX, AP2B1, SMAP2, CLUH, KIAA0319L, RAD51AP1, DKC1, ZNF605, PDZK1IP1, ERGIC3, PISD,
RELN, PCDH11X, COX4I1, RAB1A, USP7, CLK2, ZNF146, SUPT5H, TPT1, NOP53, RPS4X, TCEAL3, TSPYL2, CKAP5, WDR76, USP15, UBR7, UQCR11, SATL1, EIF4B, H2AC25, B4GALT1, QARS, LARP4, LBR,
NSA2, C1orf198, SUCO, KIF18B, TAF4, SYCP3, IER2, IFIT1B, DLST, COPS3, EIF2AK1, SPATA16, PIM1, TMX2, SLC35A2, NPRL3, ALAS2, ICAM1, MIPOL1, PRRC2C, SGSM3, BCCIP, MFGE8, HNRNPA2B1, LYSMD1,
LRRC4C, TM9SF3, ATP5PD, NDUFS8, PRUNE1, RNF187, EPOR, SNX25, OTUD4, TAF7, PABPN1, NUF2, SYNE2, CCDC71, LONP1, BAG5, EMC3, WDR62, SARNP, RRM2, HIPK1, MGST1, WDR83OS, MCCD1, HNRNPH2,
SIAH2, FBXW8, ZNF629, BORCS6, VDAC2, ITGA5, SGIP1, ORC4, DYNLT1, HDHD5, MSH2, BRD7, ZBTB4, ENTR1, UCP2, PRSS48, C9orf78, DNAAF9, TET2, ZNF680, SP3, MNDA, GDE1, PTPRA, UBE2I,
RWDD3, QNG1, CCT3, MBD3, MCM4, RSU1, MPC1, CDYL, SELENOT, HNRNPA3, PHKB, RPL11, RAC1, PLD2, CIT, LSM4, ZFAND2B, KIAA0930, DCAF8, POMP, CUL1, HNRNPH1, CHCHD3, IMPA1, DLGAP5,
PDCD10, RPL18, TERF2, TSSK3, PSME2, RAB23, RAPGEF2, ATP5F1D, RAB13, CCDC47, ABCB7, COPS6, LRCH4, DVL1, PUF60, CCNB1, NKAIN4, PRXL2B, NUP54, MAPRE3, CCNQ, GSTO1, PPP1CB, TEX35, RACK1,
HSPH1, ETF1, C1QBP, TLK2, CLIC4, DBF4, XAGE2, PPA2, DNAH6, MAGOH, GAB4, PCID2, TRAPPC8, JMJD1C, EPN2, CELF4, CNPPD1, TNFRSF12A, FBXW2, NAT10, FBXO5, DCTN3, C19orf53, UBAC1, RPL30,
PIK3R1, HNRNPL, RGS22, TUBB6, SNRPD2, EPHB3, GABARAP, NET1, DGCR2, VPS26B, PPIB, ETV7, FAM117A, SFPQ, TTN, CCNY, CETN2, CHPT1, PBRM1, NME4, RWDD1, RPL21, TUB, MPV17L2, ZNF236,
PRSS54, GET4, DAPK3, DONSON, CAPRIN1, ITIH2, COPZ2, DPM1, PHB2, NDUFA7, SNRPA1, ZNF354C, CSNK2A1, RNF44, TIGD4, GHITM, NCOA4, INO80B, PRDX5, MZB1, WDR48, MGAT3, MT3, GAS2, C16orf78,
CHAC2, KDM1B, CFAP97D1, GATAD2B, PDIA6, MYO9A, IPO13, GTF2E2, UBR1, TRAPPC2L, CD164, FUT3, RFWD3, ZNF385B, ARHGEF18, UPK3B, SGMS1, ADD2, LSP1, ZNF670, ELOVL1, CSPP1, CEMP1, CSNK1E, TMEM126A,
ATP5MJ, KIF27, TOP1, USP9X, WIPI1, TSG101, CERS6, MRPS34, ARTN, PPP6R1, CDC7, PRR12, ZCCHC8, CD36, LRRC58, APC2, CSF1R, APEX2, ZFP36L2, PCDH10, PIN4, NOMO1, LRIG1, RAB5A, LXN,
DEXI, LIPE, C1GALT1, GSS, LSAMP, ATP5PB, NRSN2, FAU, NUP50, CTNNA1, PRNP, GPN3, ZWINT, TRIM10, YWHAZ, RAP2A, KCNA6, PRPS2, HORMAD1, ZNF300, ARL6IP1, ROGDI, RNF114, PPP3R1, MIGA2,
XPOT, AFF1, CCDC25, MIDN, DNAJC25, LIN7C, RRAGC, LDB2, HDAC2, CIAPIN1, SRSF10, THOC3, ACAA2, SLC6A8, DELE1, MORC3, TCP1, SRSF5, KCTD9, PSENEN, MACIR, WNT10B, GLRX, MBOAT7, ITGA9,
TIMM21, HSPA1A, PHPT1, CDC42, DUS1L, IRGQ, STEEP1, FLYWCH2, MFAP1, SPAG17, TRAPPC4, ATP5MK, POP7, ELOB, MED15, SLIRP, ATG4D, VIRMA, PPIP5K2, MUC5B, STK11, CTCF, IL17RE, RNF167, CTSL,
TYK2, ZNF189, SERP2, USP47, ARF5, FHL2, ZNG1F, MAT2B, AMMECR1, TLCD3B, LAPTM4A, EZH1, MOB4, SREBF1, MTMR3, SLC12A7, ENOSF1, PRPF38A, PLIN3, PTRHD1, ATP2A2, GTF2F1, IGF2BP2, SLC20A1, NOL12,
MRPS11, CRADD, ZBED10P, PPOX, CLINT1, JAK2, PPP4C, CLCN3, APOBEC3B, ZNF823, UROS, RPS19, EIF3CL, EDRF1, ARHGAP1, TGM2, CAPZA2, RGS6, PHF10, ADAMTS18, STX7, ASAP2, SUPT4H1, CYBRD1, EOMES,
ANAPC7, MAD2L1, TAMALIN, OR5T3, LRRCC1, IFNGR2, SAR1A, ELP3, ST8SIA6, PHF21A, NUDCD1, ARG1, CCNB2, SEL1L, SIRT2, GCLC, ATOSA, WDR26, ZMIZ1, IQCC, GCN1, MDH2, KRT10, DHX30, TMEM150A,
H4C3, TYMS, PRDX4, SLC35F6, NOP10, SNX27, RPS14, MRPL11, SMAD2, RBBP8NL, ARHGDIB, MBD2, NDUFA13, EIF3M, SCAF1, CAPN12, ZCRB1, PRC1, NUCKS1, TRIP6, ABCB10, KCMF1, ISOC1, DUS2, TSR3,
LIMS1, THOC7, SBNO2, RPL26L1, SHISA4, UQCRC1, WAPL, TAF15, CAP1, SRP68, ITGB1, MUC19, PPP2CB, HECA, PRDM11, PPP1R8, ABCC5, UBL3, PIP, TLE5, TRIP12, SDHC, EIF4E2, HSD17B11, CLEC4F,
C1QTNF6, MGST2, PAIP1, RNPS1, SERPINB12, KCNT2, ZWILCH, SLC30A1, FAM222B, SLC39A13, H3-5, PPP2R5E, GABPB2, CDK12, ZC3H15, GFOD1, RAD23A, LVRN, MGST3, DOCK7, DCTN6, ARFGAP1, MUTYH, ZNF148, PSMD12,
SPNS1, KIFAP3, PTGES3, RFX5, IRAK1, CDK4, NUCB2, RANBP6, SDF4, UBE2M, NDUFA6, RING1, PILRB, COL24A1, SCN1B, AHSA2P, ARK2N, BBS1, PSMB3, RAB6A, SKA2, PTP4A2, XPO7, ERP44, ZNHIT1,
FLII, USP32, TRIM58, MRPL33, CALCOCO2, ATG13, ZNF83, WDR45, SELENBP1, MRPL42, EIF2B2, PRPF31, A1CF, NPR1, KLHDC10, TGM7, PSMB2, C14orf39, C11orf68, CDC42SE2, RPS15A, KIRREL2, RCN2, ADH5, CFB,
VPS51, CCDC18, PAGE3, COX7B, KRTAP4-2, MTX1, WWP1, ARV1, CFDP1, EVA1A, CDC25A, CDC50A, TENT4A, CTDSP1, DHX40, FRG1, COPG1, MED13L, RPL36A, ZC3H6, ENY2, OIP5, VAMP3, R3HDM4, REV1,
PLAAT4, PPP2R5A, CENPBD1P, HLTF, SLC11A2, CITED2, KHNYN, NDUFB3, GNA12, AKR1C3, IFNK, KLF2, SHANK2, UBE4A, ATG5, METTL13, HEATR5A, C3orf18, ARPC5, STXBP2, LZTR1, YLPM1, TRAPPC3, AP5M1, ENTREP3,
EAF1, MAX, APEH, MIIP, AGAP3, LEMD2, MYO7B, ALAD, MARCHF4, NAT16, CARHSP1, POLR1D, AURKA, PLA2G2C, ARSG, VPS16, ANKRD31, JCAD, TBC1D10A, JAK1, NSL1, BNC2, GYPE, COMMD4, RECQL,
ARFRP1, TSPAN3, OCIAD1, INTS3, SPATA18, RNF7, ATP6V0A1, PRKAB1, ACIN1, TOMM40, CPN2, VCP, FIP1L1, TBKBP1, GET3, SRP19, MLEC, AARS2, HDDC3, OSBPL8, CTBP1, RAB11A, MAL, ROCK1, CASP9,
NISCH, ASPHD1, USP14, WASHC2A, CCT7, THOC5, SETD5, UBE2Q2, GAS2L1, CSGALNACT2, NDUFV2, CMAS, CTNNAL1, PBX2, STARD3NL, FOXP1, PCGF5, CANT1, TPST2, KM-PA-2, FEM1C, CDKN2D, SLC2A1, RPS3A, ZNF565,
AIRIM, CD58, UQCRFS1, MSH5, CADM1, LIPJ, CAPZA1, UBE3D, FOXJ3, PCNT, GCSH, ITPRIP, UBE3A, NT5C, SIGMAR1, PRDM15, API5, ASXL2, RPS28, COL16A1, PPIF, KCTD1, ATG4A, CCDC85A, PRKAR2A,
HJURP, GFUS, PTPN11, CPSF6, POLR2K, MYL10, ARHGEF10L, FKBP1A, PI4KB, IFT80, SLC2A3, DEGS1, KCNG4, NDUFA10, RPS23, SECISBP2, GNA14, PITPNA, MRPL9, DHRS4, MYO10, ZMAT2, DPY30, PIM2, MYLIP,
SNRPD1, MYL12A, ERGIC1, EPM2AIP1, RFXANK, CCDC148, DYNLL1, PSMC4, FDPS, DCTN5, STOX1, AUP1, SHCBP1, HIKESHI, RABGAP1L, ST6GAL1, ABHD18, DCUN1D1, TLN1, TRIM7, FAM174A, HLA-DRA, SLC15A4, FNBP1, BAIAP2,
CACYBP, ATP6V0E1, PLEKHG6, MNMIP1, AFF4, RPS3, AEN, MAP10, UFC1, F11R, BMP1, SULT1C3, KHDRBS1, NIFK, DYNC1LI2, RNASE1, MKRN2, PITHD1, CFAP45, ARK2C, EEF1D, EXOSC9, ULK4, TRIAP1, TWF2,
HLA-DPB1, ADAMTS3, PRCP, CABIN1, SRSF11, MTARC1, FUBP1, GARS1, WSB2, CNTNAP1, ERBIN, PHB1, MYL12B, HBS1L, PPIH, DCAF12, SYT4, KRT1, DNAJC2, EIF5A, H2AX, FARSB, MICU1, ARL5A, UTP18,
SNAP29, PRDX6, DYNC1LI1, ATP5PF, ZNF30, MKNK1, GOLGA7, SRPK3, YWHAQ, SRF, ABHD5, EFHD2, SPG7, SLC40A1, CMPK1, GLRX2, ABITRAM, TOP2A, SORBS3, AZGP1, BBOF1, LMO2, TNPO2, AASDHPPT, CSE1L,
KHSRP, WNT3A, SLC28A1, SLC6A9, TFE3, DPM2, IMMT, NTAN1, CTNNBL1, MRC2, SHC1, CA2, CNOT9, MTPAP, ACTR10, JOSD1, PPP4R3B, TAL1, TMEM44, REM1, PA2G4, CSF1, FERRY3, TMEM130, CRELD2,
TCF7L1, HERPUD1, PPP2R3C, DDX27, PI4KA, E2F8, TDRD9, CTBP2, DNAI3, MRPS33, ARMCX6, ATP2B4, TTC1, ISY1, CDIPT, RAB8A, DDX18, PPIL3, FOLR1, PPP1R12A, BTF3L4, CCDC83, UBXN1, FBXL3, CCDC28A,
RUFY1, RNASEK-C17orf49, ACADM, SNX22, CDK11A, COG1, DNAJC24, TSPAN13, AIDA, ANKRD30B, CCNG1, VPS52, NDC80, PGM2L1, TIMM23B, SNRNP25, UNC13C, RPS25, RIPOR3, SLC37A3, DHX32, SNRPC, CSTF3, ASB8, MPHOSPH10,
NDUFS5, RB1, TMEM184C, LIN28B, MARF1, KLHDC3, GSPT1, FOXO4, USPL1, PRADC1, RALB, TIGD7, CZIB, PAF1, CS, METTL9, SSR1, PP2D1, PLOD1, ATP6V0B, C1orf122, FBXW9, UBR2, ADGRG1, NAT9,
MAP3K11, REST, ARRB2, UBE2L6, RANBP3, ENSA, ZNF791, YOD1, ANAPC13, UFD1, LRR1, TBC1D2, VEZF1, SLTM, UBE2D3, HLA-DMB, SPCS2, KCNS1, SEMA3F, HAGH, HBQ1, ELOVL5, BLTP3B, MTCH2, GUSB,
UQCRH, MID1IP1, TMBIM6, MRPL3, XPO1, CAMLG, TM9SF2, TMEM248, EFCAB14, CTNNB1, ZSCAN29, RPS27A, SEC14L1, MROH2B, ATP6V1A, RBM42, UHRF2, GMNN, TMX4, SULT4A1, CCDC14, CYTH1, XK, CCT6A, TAF11,
NUDT1, SRRM2, ST3GAL1, INSR, YARS1, DCDC2, LSM7, SPCS1, RAD21, TRMT61A, SPATA9, PPP1R13B, FAM111A, MAT2A, HAX1, COX6B1, UBAP1, CCS, PYCR1, PPP1CC, CEBPZ, GADD45A, NCOA1, EPB42, TDG,
SMC2, RNF31, GDI2, GAREM2, MAPK14, FMOD, MED29, TMEM131L, PPP1R15A, P4HB, FAM162B, CNIH4, MGAT4B, PCMTD2, POLA1, BPTF, KAT6A, MTIF3, CNP, HMGXB4, VAMP2, TPD52L2, CUTA, CPSF7, LSMEM2,
ERCC5, HNRNPAB, NAA10, POLR2A, KCTD7, PFN2, FKBP3, MKRN1, YEATS2, CEP350, MAST2, HPCAL1, AK5, CHPF2, COX6C, UTP14C, MUS81, ECH1, KLF1, S100A9, ALDH18A1, SLC25A11, ADRM1, NUTF2, CBX6,
HADHB, CYP4F12, DAW1, ATOSB, IQSEC2, RBM23, COX11, PINK1, TBPL1, SYNGR1, MITF, BPHL, EEF1B2, SNF8, PSMD11, MYCBPAP, SMARCC2, TCEA1, ACTL8, SAFB2, CFAP300, RNPEPL1, CDC25B, TANK, RAD51C,
C22orf39, SLC24A4, ATP13A4, EXOSC7, AGPAT3, ASIC4, ALKBH5, PLOD3, YWHAB, EXOC3L2, DHRS1, DGAT2L6, MED13, YY1, RPL37A, ZFAND4, RPL10, NDUFB9, MUC3A, FBXL4, NOLC1, ACOT8, CRAT, SLC49A4, ERCC1,
SYPL1, MMGT1, REEP4, HNRNPUL1, OR10G7, PPIG, ALG5, CNTN4, AKAP7, DDRGK1, SH3RF2, CASP8, UBE2D2, NDUFS2, SLC10A7, SAC3D1, DDIT3, MPPED1, BTRC, USO1, DCAF7, NDUFC1, ZNF672, DDX54, SCN10A,
BCR, TMPO, CLK1, SLC44A3, EHD4, PCBP4, DGKD, KIAA0232, FNTA, MORF4L1, SAT1, PTTG1IP, RNF130, GARRE1, DSEL, PLCD3, RPL36AL, DRAP1, WDR83, DRC1, PIGK, COA4, PCBP1, DCXR, RAD17,
TARS2, RHD, UBAP2, FAM133A, MRPL41, DOHH, TAF5L, KEAP1, HYOU1, ADSL, 61E3, MAP1LC3B2, PPP2R5C, PPCS, CIDEB, TMEM9B, UBA2, SOX15, SETDB1, ELAC2, UBL5, CMC2, BABAM1, NUP155, NIT1,
MND1, TMEM106C, GOLGA4, TNPO3, SIPA1L1, ADAT1, HSP90AB1, HERC1, TEPSIN, CEP104, UBTF, PLEKHG5, NOP56, MCOLN1, USP11, VOPP1, HMGN1, PPA1, CTSE, GDPD2, PUS7, CLTC, FKBP2, RPLP0, SPAG8,
CYBC1, DTL, DNAJA3, URM1, TMEM70, LILRA4, SLC25A38, ST6GALNAC4, DRG1, PCM1, SRSF6, KAT2B, SERPINI1, TPRA1, THY1, PTPN18, UBE2R2, SNX32, PSMF1, HP1BP3, RPS16, CRY2, RMDN3, SLC14A1, F3,
RSRC2, MIS18BP1, PFDN4, DUSP1, VCF1, TPM1, DDX1, TXNDC17, PPP1R11, TNS1, ORAI3, STIP1, SLC4A1, BLCAP, CALM3, RCL1, CHST15, LMOD3, GALC, NGLY1, MSN, ATRAID, C1S, RBM8A, GTF2F2,
BIN1, DYSF, CAGE1, YIPF3, PPP6R3, ATP6V1H, CCDC125, PTS, ADD1, H2AZ2, SPDYA, SMARCAL1, JSRP1, FAAP20, NFAM1, RBM10, MYDGF, ERI1, TPX2, SNRNP200, PIGC, NCAPD3, SNX17, TMA7, MIB1,
RSF1, TMED9, NUP37, SF3B1, ALK, POM121, CAPS2, DNTTIP2, VAMP7, C9orf85, HERC4, MGAT1, ARHGEF1, CDK2AP2, MTMR12, KIF14, UBXN4, FLNA, CA11, GRINA, SLC38A2, ACAP1, SRSF2, DOCK3, ADAM32,
KDM5D, TPRN, PRMT9, PQBP1, LEPROT, LHFPL2, PIK3C3, ITSN1, BAZ2A, GTSE1, TACC1, IRAK4, SLC30A9, RAB4BP, SNW1, RPL18A, FKBP1B, EI24, BRD4, IRF2, IPO9, BORA, CLASP1, NFU1, LMNB2,
SPTLC1, RPL37, BNIP3L, ZNF813, SPTBN4, YWHAE, GUK1, GORASP2, ARHGAP42, CERKL, ATP7A, MRM2, ZNF581, DGCR6, CDC40, XPO5, MCM5, POLR2L, R3HCC1, CHD6, DPY19L4, DENND4B, RBBP7, STAT5B, PGAP2,
MRFAP1, LARP1B, SNX1, CAPN1, GPBP1, SLF1, PRICKLE2, FRYL, TCF25, ANK1, SMDT1, CREB3L3, GTF3C1, NUCLEOLIN, CAPRIN2, ZNF331, SLC26A7, HSPA12B, LYL1, EXOC3, OVOL3, GABARAPL2, ATP5MC2, PSME4, KCNH2,
RESF1, RSPH6A, SKIC8, SLC30A8, BLVRB, PSMA3, TTPAL, TALDO1, GDPD1, CCDC157, COQ5, SPEN, CHPF, ISCU, SPMIP4, PRKAR2B, SYVN1, COG8, UBE2Z, UBA3, RNF115, TMEM243, AHCTF1, STAG1, RPL41,
CD46, LRRC47, RAB35, CBX7, TENT5C, KMT5A, CEP85, IGBP1, CAPNS1, NDUFS7, MARCHF5, NDUFB4, CDKN2AIP, CXXC1, HAGHL, UFSP2, EIF2D, KLF14, NRK, FAM3D, SH3GLB2, KLF13, PSMD3, NEK9, IARS1,
MRPL14, G3BP1, TBC1D5, ZRANB1, ATF4, ATAT1, ZNRF2, CYRIB, ZNF410, LRRC8A, RPS18, SACK1B, NRBP1, PER1, ADRA2C, MRPS18B, PITPNB, RAB3GAP1, DENND10, DYNLRB1, FUS, TECR, PDGFC, MTPN, ISCA2,
CSNK1G2, CREBBP, LSM2, PSMB7, ANKRD10, IFT52, CYP2A7, DDX21, MRPS27, UBB, NDUFB11, CUL5, ILK, TPRKB, SARS1, USP48, MFRP, P2RY6, RPL27, SRP9, SLC36A1, ZNF816, CNGB3, FKBP4, NASP,
UBN1, GSTP1, CYSTM1, RNASEH1, PNMA1, PARP1, RERG, JADE1, RHOA, CSDE1, EML6, ENDOD1, DDX59, SNRPD3, MCCC1, SLC25A44, RPS5, GLUD2, NUP210L, RPL35A, AKAP8, MED16, PROSER2, DAD1, CPVL,
KHDRBS2, GDF11, MAB21L4, KIF21A, FAHD2B, PFKP, NEIL1, GEMIN5, CCNE1, ISG15, ADAMTSL4, ATP8B4, BMI1, SLC25A51, LRP10, ATP6V1D, RANGAP1, SUMF2, OSBP2, NOL9, MTMR6, GCC2, UBE2A, YME1L1, KIF20A,
ZNF181, RSAD1, FEN1, MAEA, LAMP1, FUT1, AP3D1, MYO1F, KIF5B, INTS10, NXPH3, CEP128, STK40, STRAP, NINJ2, LIG1, SLC25A39, SEMA4A, MAPRE2, USP10, CYB5R1, CWC22, NCOA7, DNMT1, CLTRN,
LAMC2, ITGB3BP, RPA2, TIAL1, ECI2, STRADB, TAF5, PEPD, SLC39A1, COX5B, HSPA13, RIPOR1, CELF1, ANAPC15, NLRX1, RACGAP1, DRC4, UQCRC2, OS9, TECRL, DTNBP1, CAMTA1, COPS4, ARHGAP35, TERF2IP,
GTPBP4, CDC6, SPAG5, PPP3CA, UBE2E1, RNF126, GLMP, HSPD1, LUC7L2, ABCA7, PSMB5, LASP1, FAM184A, KIAA1143, HDLBP, H1-2, ZC3HAV1, THAP11, GPN1, SDHD, CHMP4A, RPS9, POLR3K, STK26, MORC2,
LONP2, EBP, CDCA8, SPOP, DLC1, SAR1B, XPO6, CUL3, PPP6C, DNAJA2, TMEM147, DHX15, MAP7D1, VPS36, MYD88, TMEM68, SNRPA, TMEM53, MYH7B, IER5, GLG1, PLSCR1, PSMB1, LAPTM5, YY1AP1,
POLG, BOK, MRPS31, RAB3GAP2, GRPEL2, POLR2G, SH2B2, KLHDC8B, DYRK1A, CAPZB, SRRT, DCAF4L1, KAZN, IGSF9, EIF6, LY9, BIVM, ERCC3, TROAP, TMEM109, TRUB1, SNCA, TM9SF4, ZNF212, AQP1,
LMBRD1, UHMK1, NANS, BBC3, SPTA1, CCND3, HNRNPH3, MRPL57, FIBP, FNBP4, ATOX1, PDCD4, DDX19B, RXRA, ARMC5, CDV3, SSBP1, FHIT, TRMT2A, SAPCD1, USP34, ANAPC5, PIP4K2A, INTS8, BMP2K,
LRRFIP2, SPRED1, PDIA3, APOL3, VPS28, ZFAND6, SUZ12, NFKBIA, UBR3, ATP6AP2, SRM, C6orf120, CAB39, DERL2, CMC4, MRFAP1L1, FAM168A, GGH, UNC13A, PPP2R1B, UBAP2L, RALGDS, BCAS2, PLIN2, NUSAP1,
ITFG1, PGAM1, GYPA, METTL3, ZC3H7B, FSD1L, EMD, TTBK1, EIF3G, RNF135, MAN2A1, TNKS, SNX5, RHAG, TMED10, RIOK3, LSM5, DDX24, BTBD6, IQGAP2, EIF1B, TMEM230, ABTB1, CTSD, CD55,
NDUFB8, KPNA1, PAK4, GOLPH3, WDR6, COPB2, COPS5, PDE12, ATP5F1E, MMS19, DDHD1, STAB2, UBE2E3, SINHCAF, ABCB9, NFE2, LSM12, TMEM183A, NAA15, ZNF428, ADIPOR2, NUBPL, PCTP, OGFR, VKORC1,
HSPA9, ZNF526, USP20, C12orf57, MINPP1, ASF1B, AKIRIN2, GTPBP1, TIMM17A, EIF3A, KDM4C, EML4, CIZ1, SOCS3, CDCA4, MRPL22, DAAM1, PHF5A, TMEM222, FURIN, IMP4, SPATA20, CCNF
